# HNRPDL

Organism: Homo sapiens
Source: Enrichr library BioPlex 2017
Set type: proteins that physically interact with the named protein or belong to its complex
Resource: http://bioplex.hms.harvard.edu/

Genes (11):
MRPS35, MRPL19, PABPC4, YARS2, CDKN2AIP, ERAL1, PAIP1, LARP1, NGRN, MALSU1, SUPV3L1
